# median fin

Organism: Danio rerio
Source: Alliance of Genome Resources curated wild-type expression
Aspect: zebrafish anatomy
Further genes annotated only to more specific terms: 330

Fin that is an unpaired fin located in the sagittal plane of the organism.

Genes expressed here (2):
- def6a (DEF6 guanine nucleotide exchange factor a): (Larval:Protruding-mouth, RNA in situ) PMID:22039507
- rspo2 (R-spondin 2): (Segmentation:14-19 somites, RNA in situ) PMID:25448983

Identifier: ZFA:0005597
Parent terms: is a anatomical entity; is a fin
Child terms with annotated genes: caudal fin (308); anal fin (22); dorsal fin (41)
